Stippled chondral calcification
Homo sapiens, Human Phenotype Ontology gene annotations

Punctate (speckled, dot-like) deposition of calcium of calcium salts in the articular cartilage (cartilage located in joints).

Identifier: HP:0002764
Parent terms: is a Calcific stippling; is a Calcification of cartilage

Genes with this phenotype in their diseases (2):
- PEX5 (peroxisomal biogenesis factor 5): peroxisome biogenesis disorder 2A (Zellweger) (OMIM:214110)
- PEX2 (peroxisomal biogenesis factor 2): peroxisome biogenesis disorder 5A (Zellweger) (OMIM:614866)
